Organism: Gallus gallus
Source: Gene Ontology annotations
Aspect: biological process
Evidence codes: IBA biological aspect of ancestor

Genes annotated directly (1):
- APRT: involved in, IBA

GO term: adenine salvage
Any process that generates adenine, 6-aminopurine, from derivatives of it without de novo synthesis.
Identifier: GO:0006168
Synonyms: adenine salvage pathway
Parent terms: is a purine nucleobase salvage; is a adenine biosynthetic process
